Set: CTCF_limb_mm9_1 (part 2 of 2)
Species: Mus musculus (genes given as human orthologs)
Database: Harmonizome dataset ENCODE Transcription Factor Binding Site Profiles
Set type: transcription factor binding site profile
Association: gene-transcription factor binding site profile associations by binding of transcription factor near transcription start site of gene in cell line
Measurement: transcription factor DNA-binding by ChIP-seq

Genes, continued:
MIR129-1, MIR129-2, MIR130A, MIR135B, MIR136, MIR141, MIR143, MIR145, MIR148B, MIR149, MIR17, MIR187, MIR18A, MIR191, MIR193B, MIR199B, MIR19A, MIR200C, MIR20A, MIR24-2, MIR26B, MIR27A, MIR2861, MIR3065, MIR338,
MIR345, MIR346, MIR34B, MIR34C, MIR375, MIR3960, MIR424, MIR425, MIR432, MIR449A, MIR449B, MIR449C, MIR484, MIR499A, MIR503, MIR5100, MIR615, MIR671, MIR675, MIR718, MIR759, MIR760, MIR762, MIR92B, MIRLET7I,
MIS18A, MIS18BP1, MISO1, MISP, MIX23, MKRN1, MLEC, MLF2, MLLT1, MLLT3, MLST8, MLXIP, MLXIPL, MMAA, MME, MMGT1, MMP14, MMP15, MMP16, MMP17, MMP2, MMP23B, MMP25, MN1, MNAT1,
MND1, MNS1, MNT, MNX1, MOAP1, MOB1A, MOB3B, MOB3C, MOCS3, MON1A, MORC2, MORF4L1, MORF4L2, MORN2, MORN3, MORN5, MOS, MOXD1, MPC1, MPC2, MPG, MPHOSPH6, MPND, MPP2, MPP7,
MPPED2, MRAP2, MREG, MRFAP1, MRGBP, MRGPRE, MRI1, MRM1, MRM2, MRM3, MROH5, MRPL10, MRPL11, MRPL14, MRPL17, MRPL23, MRPL33, MRPL34, MRPL37, MRPL38, MRPL39, MRPL4, MRPL40, MRPL50, MRPL53,
MRPL9, MRPS12, MRPS14, MRPS16, MRPS18B, MRPS2, MRPS23, MRPS26, MRPS28, MRPS33, MRPS34, MRPS6, MRTO4, MSANTD1, MSANTD2, MSH3, MSH4, MSH6, MSI1, MSL1, MSL3, MSL3B, MSRA, MSRB2, MSRB3,
MST1R, MSTO1, MSX2, MT3, MTA2, MTCL1, MTCL2, MTDH, MTF1, MTFMT, MTFP1, MTHFD1L, MTHFD2, MTHFD2L, MTHFR, MTIF2, MTMR6, MTNAP1, MTNR1A, MTPAP, MTRES1, MTRF1L, MTSS1, MTTP, MTUS1,
MTUS2, MTX1, MUC1, MUM1, MUS81, MXD1, MXD3, MXRA8, MYBL1, MYBL2, MYC, MYCL, MYCN, MYDGF, MYH10, MYH11, MYH4, MYH9, MYL6, MYL6B, MYLK4, MYNN, MYO10, MYO19, MYO1A,
MYO1D, MYO1G, MYO1H, MYO3B, MYO5B, MYO5C, MYO6, MYO7A, MYO9B, MYOCD, MYOD1, MYOF, MYOG, MYOZ1, MYRF, MYRIP, N4BP2, N4BP2L1, N4BP2L2, NAA16, NAA20, NAA35, NAA38, NAA50, NAA60,
NAAA, NABP1, NABP2, NACAD, NADK, NAE1, NAGA, NAGPA, NAIF1, NALCN, NALF2, NANOS1, NAPA, NAPRT, NARF, NARS1, NASP, NAT14, NAT8, NBEAL1, NBN, NCALD, NCAM2, NCAPG, NCAPH2,
NCBP3, NCEH1, NCK1, NCK2, NCKAP1, NCKIPSD, NCOA1, NCOA2, NCOA4, NCOR2, NCS1, NDC80, NDNF, NDRG3, NDRG4, NDUFA12, NDUFA13, NDUFA6, NDUFA8, NDUFAB1, NDUFAF2, NDUFAF3, NDUFAF4, NDUFAF6, NDUFB10,
NDUFB11, NDUFB7, NDUFC1, NDUFS2, NDUFS7, NDUFV1, NDUFV2, NEAT1, NECAB1, NECAB2, NECAP1, NECAP2, NECTIN1, NECTIN2, NECTIN4, NEDD4, NEDD4L, NEFH, NEFM, NEIL2, NEK3, NEK4, NEK5, NEK7, NEK8,
NEK9, NELFCD, NELL1, NELL2, NEMP1, NEMP2, NENF, NES, NEU1, NEURL1, NEURL2, NEUROG2, NFATC1, NFE2L2, NFIL3, NFKB2, NFKBIA, NFKBIE, NFKBIL1, NFS1, NFX1, NGDN, NGFR, NHEJ1, NHERF1,
NHERF4, NHLRC1, NHLRC3, NHP2, NHS, NHSL2, NIBAN3, NIFK, NIP7, NIPAL1, NIPAL3, NIPBL, NIPSNAP2, NIT2, NKAIN2, NKAIN3, NKAIN4, NKD2, NKG7, NKIRAS2, NKPD1, NKTR, NKX6-1, NLE1, NLRX1,
NME1, NME3, NME6, NME8, NMT2, NMUR1, NNAT, NOB1, NOC3L, NOC4L, NOG, NOL11, NOL12, NOL4, NOL4L, NOL7, NOL9, NOMO1, NONO, NOP10, NOP14, NOP56, NOP9, NOTUM, NOVA2,
NOX4, NPAS1, NPAS4, NPAT, NPBWR1, NPC1, NPDC1, NPEPL1, NPEPPS, NPFF, NPHP3, NPM3, NPNT, NPPC, NPR1, NPR2, NPR3, NPTN, NPTX2, NPTXR, NPY, NPY2R, NQO2, NR1H2, NR1H3,
NR2C1, NR2F6, NR3C2, NR4A1, NR6A1, NRARP, NRBF2, NRCAM, NREP, NRF1, NRG2, NRG3, NRGN, NRIP1, NRM, NRN1, NRN1L, NRP1, NRTN, NRXN1, NRXN2, NSFL1C, NSG1, NSG2, NSL1,
NSMCE1, NSMCE4A, NSUN4, NSUN5, NSUN7, NT5C, NT5C1A, NT5M, NTN1, NTN4, NTN5, NTNG1, NTRK1, NTRK2, NTS, NTSR1, NUB1, NUCB2, NUDCD1, NUDT1, NUDT12, NUDT17, NUDT2, NUDT4, NUDT5,
NUDT6, NUDT8, NUF2, NUP107, NUP133, NUP155, NUP210, NUP88, NUS1, NWD1, NWD2, NXN, NXNL2, NXPE3, NXPH1, NXPH3, NYAP1, OAT, OCEL1, OCIAD2, OCLN, OCRL, OCSTAMP, ODF2, ODR4,
OGDH, OGDHL, OGFOD2, OGFR, OLFM2, OLFML2A, OLFML3, OLIG2, OMA1, ONECUT3, OOEP, OPA3, OPLAH, OPN5, OR2C1, OR2T4, OR51M1, OR52N4, ORAI1, ORAI2, ORC3, OSBPL1A, OSBPL3, OSBPL6, OSBPL7,
OSER1, OSM, OSR1, OTOP1, OTOP2, OTOS, OTUD3, OTUD4, OTUD6B, OVCA2, OVOL2, OXA1L, OXCT1, OXNAD1, OXR1, OXSR1, OXTR, P2RX4, P2RY13, P2RY6, P3H1, P3H2, P3H3, P3H4, P4HA1,
P4HA2, PABIR1, PABPC4, PACRG, PAFAH1B3, PAFAH2, PAGR1, PAIP1, PAIP2, PAK1, PALM, PALM2AKAP2, PALS2, PAQR8, PARD3, PARD3B, PARK7, PARL, PARM1, PARP11, PARP16, PARP3, PARP9, PARVA, PASK,
PATZ1, PAX4, PAX6, PAX9, PAXBP1, PCBD2, PCBP2, PCDH1, PCDH11X, PCDH20, PCDH7, PCDH8, PCDHA10, PCDHA12, PCDHAC1, PCDHAC2, PCDHB17P, PCDHB3, PCDHGA10, PCDHGA11, PCDHGA12, PCDHGA2, PCDHGA3, PCDHGA4, PCDHGA7,
PCDHGA9, PCDHGB1, PCDHGB3, PCDHGB4, PCDHGB5, PCDHGB6, PCDHGB7, PCDHGC3, PCED1A, PCGF1, PCGF2, PCID2, PCM1, PCNT, PCNX1, PCNX2, PCNX3, PCOLCE2, PCP4, PCSK5, PCSK6, PCSK7, PCYOX1L, PDCD2, PDCD2L,
PDCD5, PDE1C, PDE2A, PDE3A, PDE4A, PDE5A, PDE8B, PDGFA, PDGFC, PDGFD, PDGFRA, PDGFRL, PDIA3, PDK2, PDLIM1, PDLIM7, PDRG1, PDS5A, PDS5B, PDSS2, PDXP, PDZD7, PDZD8, PDZD9, PDZRN3,
PEAK1, PEAR1, PEG10, PEG3, PELI1, PELI2, PENK, PEX1, PEX10, PEX11B, PEX19, PEX26, PEX5, PEX5L, PEX6, PEX7, PFDN1, PFDN4, PFDN5, PFDN6, PFKFB1, PFKL, PFKM, PFN4, PGA5,
PGAM5, PGAP2, PGAP4, PGAP6, PGCKA1, PGGHG, PGK1, PGM1, PGM3, PGR, PGRMC1, PHACTR2, PHACTR3, PHAF1, PHC2, PHF12, PHF14, PHF21A, PHF21B, PHF23, PHF6, PHF8, PHIP, PHKA2, PHKG1,
PHLDA1, PHLDB1, PHLDB2, PHLPP1, PHOSPHO2, PHRF1, PHYH, PHYKPL, PI4K2A, PI4K2B, PIAS1, PID1, PIDD1, PIERCE1, PIEZO1, PIGC, PIGF, PIGN, PIGO, PIGQ, PIGT, PIGV, PIGW, PIGX, PIGY,
PIGZ, PIH1D1, PIK3AP1, PIK3C2B, PIK3IP1, PIK3R1, PIK3R5, PIKFYVE, PIM1, PIM2, PIMREG, PINK1, PINX1, PIP4K2A, PIP4P2, PIP5K1A, PIP5K1B, PIP5K1C, PIP5KL1, PIPOX, PIR, PITPNC1, PITPNM1, PITX1, PJA1,
PKD2, PKLR, PKM, PKN3, PKNOX2, PKP4, PLA2G4E, PLA2G6, PLA2G7, PLA2R1, PLAAT3, PLAC1, PLAGL2, PLBD2, PLCB1, PLCB3, PLCD1, PLCD3, PLCG1, PLCG2, PLCL1, PLCL2, PLCXD1, PLD2, PLEC,
PLEK2, PLEKHA2, PLEKHA3, PLEKHA4, PLEKHA5, PLEKHB1, PLEKHD1, PLEKHF1, PLEKHG1, PLEKHG2, PLEKHG4, PLEKHG5, PLEKHO1, PLEKHO2, PLIN3, PLK2, PLK4, PLK5, PLOD1, PLOD2, PLPP2, PLPP3, PLPP4, PLPP5, PLPP6,
PLPPR1, PLPPR4, PLRG1, PLSCR1, PLXDC1, PLXDC2, PLXNA1, PLXNA2, PLXNA4, PLXNC1, PLXND1, PM20D2, PMEL, PMEPA1, PMM1, PMM2, PMP22, PMPCB, PNCK, PNISR, PNKD, PNMA1, PNN, PNP, PNPLA2,
PNPLA3, PNPLA5, PNRC2, POC1A, POC1B, POFUT1, POFUT2, POGLUT2, POGLUT3, POLA2, POLD1, POLD2, POLD3, POLE, POLG2, POLM, POLR1D, POLR1F, POLR1H, POLR1HASP, POLR2A, POLR2C, POLR2F, POLR2H, POLR2I,
POLR2J, POLR2L, POLR2M, POLR3A, POLR3E, POLRMT, POM121, POMK, POMT1, POMT2, POP5, POP7, POPDC1, POT1, POU2AF3, POU2F1, POU2F2, POU2F3, POU3F2, POU4F2, POU5F2, PPA2, PPARA, PPARD, PPARG,
PPARGC1B, PPCS, PPDPF, PPEF2, PPFIA3, PPFIA4, PPFIBP2, PPIA, PPIE, PPIF, PPIL1, PPIL6, PPIP5K2, PPL, PPM1D, PPM1F, PPM1G, PPM1H, PPM1J, PPM1N, PPME1, PPOX, PPP1CA, PPP1CC, PPP1R10,
PPP1R13L, PPP1R14A, PPP1R15A, PPP1R16B, PPP1R18, PPP1R3B, PPP1R3C, PPP1R3D, PPP1R42, PPP1R7, PPP1R8, PPP1R9A, PPP1R9B, PPP2CB, PPP2R2A, PPP2R2C, PPP2R2D, PPP2R5B, PPP3R1, PPP4R1, PPP4R2, PPP4R3B, PPP5C, PPP6R1, PPP6R2,
PPRC1, PPT2, PPY, PRADC1, PRAG1, PRCP, PRDM1, PRDM15, PRDM16, PRDM6, PRDM8, PRDX1, PRDX6, PRELID1, PREP, PREPL, PRICKLE2, PRIM2, PRIMA1, PRIMPOL, PRKAA1, PRKAB1, PRKAB2, PRKAG1, PRKAG2,
PRKAG3, PRKAR2A, PRKCB, PRKCD, PRKCE, PRKCG, PRKCH, PRKCQ, PRKD2, PRKN, PRLHR, PRMT1, PRMT2, PRMT2IP, PRMT3, PRMT8, PRMT9, PRND, PROB1, PRODH2, PROKR2, PROM2, PROSER1, PROX1, PRP4K,
PRPF18, PRPF38B, PRPF4, PRPF40B, PRPH, PRR13, PRR14, PRR15L, PRR3, PRR5, PRR7, PRRC2A, PRRC2C, PRRG4, PRSS41, PRSS48, PRSS50, PRSS56, PRSS57, PRUNE1, PRXL2A, PRXL2C, PSAP, PSD2, PSIP1,
PSMA1, PSMA3, PSMB10, PSMB4, PSMB5, PSMC2, PSMC3, PSMC3IP, PSMC4, PSMC6, PSMD1, PSMD11, PSMD2, PSMD3, PSMD6, PSMD7, PSMF1, PSMG1, PSMG2, PSMG3, PSORS1C2, PSTK, PSTPIP2, PTBP3, PTCH1,
PTCHD1, PTCHD4, PTF1A, PTGER2, PTGER4, PTGES, PTGES2, PTGES3, PTGFR, PTGR1, PTGR2, PTGS2, PTHLH, PTK2B, PTMA, PTMS, PTP4A2, PTPN12, PTPN2, PTPN20, PTPN3, PTPN6, PTPN7, PTPN9, PTPRB,
PTPRCAP, PTPRD, PTPRE, PTPRF, PTPRJ, PTPRK, PTPRM, PTPRN, PTPRO, PTPRR, PTPRT, PTPRU, PTPRVP, PTS, PTTG1, PTTG1IP, PUF60, PURB, PVALB, PVR, PVT1, PWWP2A, PXDC1, PXMP2, PXN,
PXYLP1, PYCARD, PYCR3, PYM1, PYROXD1, PYURF, PYY, QDPR, QKI, QPCTL, QRFP, QSER1, QTRT1, QTRT2, R3HCC1, R3HCC1L, RAB11FIP4, RAB12, RAB19, RAB1A, RAB1B, RAB24, RAB27A, RAB29, RAB2B,
RAB32, RAB37, RAB3A, RAB3IP, RAB42, RAB4B, RAB5A, RAB5C, RAB5IF, RABAC1, RABGGTA, RABIF, RABL2A, RAC1, RAC3, RACGAP1, RAD1, RAD21, RAD51B, RAD51C, RAD51D, RAD54L, RAD9B, RADIL, RAE1,
RAI1, RAI14, RAI2, RALGAPB, RALGDS, RALYL, RAMAC, RAMP1, RAMP2, RANBP17, RAPGEF1, RAPGEF3, RAPH1, RARA, RARG, RARRES1, RARS1, RARS2, RASA3, RASAL1, RASAL3, RASD1, RASGEF1A, RASGEF1C, RASGRF1,
RASGRF2, RASGRP1, RASGRP2, RASIP1, RASL10A, RASL11A, RASL11B, RASSF2, RASSF3, RASSF5, RAVER2, RB1CC1, RBAK, RBBP4, RBCK1, RBFOX3, RBIS, RBL1, RBM10, RBM12B, RBM14, RBM15B, RBM17, RBM19, RBM22,
RBM39, RBM42, RBM43, RBM45, RBM48, RBM4B, RBPJL, RBPMS, RCAN2, RCC1, RCC2, RCHY1, RCOR1, RCOR2, RCSD1, RDH10, RDH11, RDH14, RELB, RELCH, RELL1, RELL2, RELT, RENBP, REPIN1,
REPS1, RERG, RETREG1, RETREG2, RETREG3, REV1, REV3L, REX1BD, REXO1, RFC2, RFC3, RFC4, RFC5, RFFL, RFLNB, RFTN1, RFWD3, RFX2, RFX7, RFX8, RGCC, RGL1, RGL2, RGL3, RGMA,
RGS10, RGS19, RGS2, RGS3, RGS6, RGS7, RGS9, RGS9BP, RHBDD2, RHBDF2, RHBDL3, RHOBTB3, RHOC, RHOD, RHOF, RHOG, RHOQ, RHOT1, RHOT2, RHOU, RHOV, RIBC1, RIC8A, RILP, RIMBP2,
RIMBP3, RIN1, RIN2, RINL, RINT1, RIOX1, RIPK1, RIPOR1, RIPOR3, RIPPLY3, RLN3, RMC1, RMI1, RMND5A, RMND5B, RMP64, RNASEH2B, RNASEK, RNASEL, RND1, RND3, RNF122, RNF126, RNF139, RNF14,
RNF141, RNF144A, RNF150, RNF152, RNF167, RNF170, RNF2, RNF207, RNF214, RNF215, RNF216, RNF217, RNF34, RNF38, RNF41, RNF43, RNF6, RNF8, RNPC3, RNPEPL1, RNU11, RO60, ROBO3, ROGDI, ROM1,
ROMO1, ROR1, ROR2, RORA, RORB, RPA1, RPAIN, RPAP2, RPAP3, RPGR, RPIA, RPL10A, RPL11, RPL13, RPL13A, RPL18A, RPL22, RPL22L1, RPL23A, RPL24, RPL26, RPL27, RPL32, RPL34, RPL36,
RPL36A, RPL37, RPL38, RPL39, RPL4, RPL41, RPL5, RPL7, RPL7L1, RPLP0, RPP14, RPP21, RPP25, RPP25L, RPP30, RPRD2, RPRM, RPS14, RPS15, RPS17, RPS19, RPS20, RPS27, RPS29, RPS3A,
RPS4X, RPS4Y2, RPS5, RPS6KA1, RPS6KA3, RPS6KA5, RPS9, RRAD, RRAGA, RRAGB, RRAS2, RRBP1, RREB1, RRM2, RRM2B, RRP1, RRP7A, RRP8, RRP9, RRS1, RSAD1, RSBN1, RSBN1L, RSF1, RSPH6A,
RSPH9, RSPO2, RTBDN, RTCA, RTL1, RTL9, RTN4, RTN4R, RTN4RL1, RTN4RL2, RUBCN, RUBCNL, RUFY2, RUFY4, RUNX1T1, RUNX2, RUNX3, RUSC2, RUVBL2, RWDD1, RWDD2A, RWDD2B, RWDD3, RWDD4, RXFP2,
RXFP3, RXRB, RYBP, RYR1, RYR2, S100A1, S100A13, S100A14, S100A6, S100A7A, S1PR1, S1PR2, S1PR3, S1PR4, SAA3P, SAAL1, SACK1D, SACK1E, SACK1H, SAMD1, SAMD10, SAMD4A, SAMD4B, SAMD5, SAMTOR,
SAP130, SAP25, SAP30, SAR1B, SARS2, SASS6, SAT1, SATB1, SBF1, SBK2, SCAF11, SCAF8, SCAI, SCAMP2, SCAP, SCAPER, SCARA5, SCARB1, SCARB2, SCARF2, SCARNA17, SCARNA2, SCD5, SCG3, SCGB1C1,
SCGN, SCLY, SCMH1, SCN2A, SCN3A, SCN5A, SCN8A, SCNN1A, SCNN1G, SCO1, SCO2, SCPEP1, SCRN2, SCRT1, SCT, SCX, SDAD1, SDC1, SDC4, SDF2L1, SDF4, SDHAF3, SDK1, SDK2, SEC14L5,
SEC22B, SEC24B, SEC24C, SEC24D, SEC31B, SECISBP2, SELENOM, SELENOV, SEMA3D, SEMA3G, SEMA4C, SEMA4D, SEMA4G, SEMA5A, SEMA5B, SEMA6A, SEMA6D, SENP1, SENP3, SENP5, SENP7, SEPTIN12, SEPTIN2, SEPTIN6, SEPTIN7,
SERINC3, SERPINB1, SERPINB6, SERPINB9, SERPING1, SERTAD1, SERTAD3, SESN3, SETBP1, SETD2, SETD3, SETD5, SETD6, SETD7, SETMAR, SEZ6L, SF3A3, SF3B2, SF3B3, SFN, SFPQ, SFR1, SFRP2, SFRP4, SFT2D2,
SFXN2, SFXN3, SGCE, SGCZ, SGMS1, SGO1, SGPL1, SGSM1, SH2B2, SH2B3, SH2D4A, SH2D4B, SH2D5, SH3BP1, SH3BP2, SH3BP4, SH3BP5, SH3BP5L, SH3GL1, SH3GL2, SH3GL3, SH3GLB1, SH3GLB2, SH3KBP1, SH3PXD2A,
SH3RF3, SHB, SHC4, SHCBP1, SHF, SHISA2, SHISA5, SHISA6, SHISAL1, SHOC2, SHROOM1, SHROOM2, SIAH3, SIK1, SIK2, SIK3, SIN3A, SIN3B, SIPA1, SIPA1L1, SIRT7, SIX1, SIX2, SIX4, SIX5,
SKIC8, SLAIN2, SLC12A2, SLC12A3, SLC12A6, SLC12A7, SLC12A9, SLC13A5, SLC16A1, SLC16A10, SLC16A11, SLC16A14, SLC16A2, SLC16A3, SLC16A6, SLC16A9, SLC17A7, SLC18A2, SLC18A3, SLC19A1, SLC1A1, SLC1A3, SLC1A4, SLC1A5, SLC22A23,
SLC22A4, SLC22A7, SLC24A1, SLC24A4, SLC25A1, SLC25A11, SLC25A12, SLC25A22, SLC25A23, SLC25A25, SLC25A28, SLC25A29, SLC25A34, SLC25A35, SLC25A36, SLC25A37, SLC25A38, SLC25A4, SLC25A45, SLC25A5, SLC26A6, SLC27A3, SLC27A4, SLC27A6, SLC29A2,
SLC29A3, SLC2A1, SLC2A12, SLC2A13, SLC2A3, SLC2A4, SLC2A5, SLC30A1, SLC30A5, SLC30A9, SLC33A2, SLC35B1, SLC35B2, SLC35D1, SLC35D2, SLC35E4, SLC35F1, SLC35F3, SLC36A1, SLC37A1, SLC37A2, SLC38A2, SLC38A8, SLC39A13, SLC39A7,
SLC39A8, SLC39A9, SLC41A1, SLC41A3, SLC43A2, SLC43A3, SLC44A4, SLC44A5, SLC46A3, SLC47A2, SLC48A1, SLC4A2, SLC4A3, SLC4A7, SLC4A8, SLC4A9, SLC50A1, SLC52A2, SLC52A3, SLC5A3, SLC5A5, SLC5A6, SLC61A1, SLC68A1, SLC6A15,
SLC6A17, SLC6A2, SLC6A4, SLC6A8, SLC75A1, SLC7A10, SLC7A2, SLC7A7, SLC8A2, SLC8B1, SLC9A1, SLC9A4, SLC9A5, SLC9D1, SLCO2B1, SLCO3A1, SLCO5A1, SLF2, SLIT3, SLITRK5, SLX1B, SLX9, SMAD7, SMAGP, SMAP2,
SMARCA2, SMARCC2, SMARCD1, SMARCD2, SMC1A, SMC3, SMCO1, SMIM1, SMIM12, SMIM13, SMIM5, SMIM8, SMNDC1, SMO, SMPD1, SMPD2, SMPD4, SMPDL3A, SMPDL3B, SMTNL2, SMYD3, SMYD4, SNAI1, SNAI2, SNAPC2,
SNAPC5, SNAPIN, SNCA, SNCB, SNCG, SNED1, SNHG11, SNHG12, SNHG7, SNORA16A, SNORA17A, SNORA44, SNORA61, SNORA68, SNORA7A, SNORD110, SNORD1C, SNORD2, SNORD32A, SNORD33, SNORD34, SNORD35A, SNORD42A, SNORD42B, SNORD4A,
SNORD68, SNORD83B, SNORD93, SNORD99, SNPH, SNRNP25, SNRNP27, SNRPC, SNRPD1, SNRPD2, SNRPE, SNTB1, SNTG2, SNUPN, SNX1, SNX11, SNX13, SNX15, SNX16, SNX17, SNX18, SNX19, SNX21, SNX22, SNX27,
SNX33, SNX6, SNX7, SOAT1, SOBP, SOCS1, SOCS2, SOCS3, SORCS2, SORCS3, SORL1, SORT1, SOWAHA, SOWAHB, SOX10, SOX11, SOX12, SOX13, SOX15, SOX18, SOX21, SOX30, SOX6, SOX8, SOX9,
SP1, SP3, SP4, SP5, SP9, SPAG1, SPAG6, SPAG7, SPART, SPATA18, SPATA20, SPATA2L, SPATA33, SPATS1, SPATS2L, SPC25, SPEF2, SPG7, SPHKAP, SPICE1, SPIN1, SPIN4, SPMIP4, SPNS1, SPO11,
SPOCK1, SPOCK2, SPPL3, SPR, SPRED1, SPRED2, SPRTN, SPRY1, SPRY2, SPRY4, SPRYD4, SPRYD7, SPSB2, SPSB4, SPTB, SPTBN2, SPTBN4, SPTSSB, SPTY2D1, SQLE, SRA1, SRCIN1, SRD5A3, SRF, SRGAP1,
SRGAP3, SRP14, SRP19, SRP9, SRRM4, SRSF1, SRSF5, SRSF9, SRXN1, SSBP4, SSC5D, SSH2, SSR4, SSTR1, SSTR3, SSTR4, ST3GAL1, ST3GAL3, ST6GAL1, ST6GAL2, ST6GALNAC3, ST6GALNAC4, ST6GALNAC5, ST6GALNAC6, ST7L,
ST8SIA1, ST8SIA5, STAG1, STAG2, STAM, STARD5, STARD6, STAT1, STAT5A, STAT6, STAU2, STEAP1, STIM1, STIM2, STIMATE, STIP1, STK11, STK26, STK32B, STK35, STK4, STK40, STOML1, STOML2, STOX1,
STPG1, STPG2, STRA13, STRA8, STRIP1, STRIP2, STRN3, STT3B, STUB1, STUM, STX11, STX16, STX1B, STX3, STXBP1, STXBP3, STXBP4, SUCLG2, SUDS3, SUFU, SULF2, SUMO1, SUMO3, SUOX, SUSD1,
SUSD5, SUSD6, SUZ12, SVOP, SWAP70, SWI5, SWSAP1, SYAP1, SYBU, SYCP2, SYF2, SYMPK, SYN3, SYNC, SYNCRIP, SYNE2, SYNGR1, SYNGR2, SYNJ2, SYNM, SYNPO, SYS1, SYT1, SYT12, SYT17,
SYT5, SYT6, SYT7, SYT8, SYTL1, SZRD1, TAAR9, TAB1, TACC3, TACO1, TACR1, TADA2B, TAF10, TAF15, TAF1B, TAF1C, TAF3, TAF4B, TAF6L, TAFA2, TAFA3, TAFA5, TAGLN, TAGLN2, TAL2,
TAMM41, TANGO2, TANGO6, TAP2, TAPBP, TARBP1, TARBP2, TARS3, TAS1R1, TAT, TATDN3, TBC1D1, TBC1D10C, TBC1D2, TBC1D21, TBC1D25, TBC1D4, TBC1D7, TBC1D9, TBC1D9B, TBCB, TBCC, TBCK, TBL1X, TBPL1,
TBX18, TBX2, TBX20, TBX21, TBX3, TBX6, TC2N, TCAF2, TCAM1P, TCEA2, TCEA3, TCEANC2, TCERG1, TCERG1L, TCF25, TCF7L1, TCF7L2, TCHP, TCIM, TCP11, TCP11L2, TCTN3, TDRD12, TDRKH, TEAD4,
TEC, TEDC1, TEKT2, TEKT4, TEKT5, TEKTIP1, TENM4, TENT5A, TENT5B, TERT, TESC, TESK1, TESK2, TESMIN, TET1, TEX14, TEX22, TEX261, TEX264, TFAM, TFAP2A, TFAP2C, TFAP4, TFCP2L1, TFEB,
TFIP11, TGFA, TGFB1, TGFB1I1, TGFB3, TGFBR1, TGFBR3, TGM2, THAP11, THAP12, THAP2, THAP6, THBD, THBS1, THBS3, THCYTX, THEM6, THNSL2, THOC7, THPO, THRA, THRAP3, THRB, THTPA, THUMPD1,
THUMPD2, THY1, TIA1, TIFA, TIGD2, TIMCC, TIMELESS, TIMM21, TIMM22, TIMMDC1, TIMP2, TINF2, TIPARP, TIPE2, TIRAP, TJAP1, TJP2, TJP3, TK1, TKFC, TLCD1, TLCD2, TLE1, TLE2, TLE3,
TLE4, TLE5, TLL1, TLL2, TLR2, TLR3, TLR6, TLX3, TM2D2, TM4SF5, TM7SF2, TMBIM4, TMBIM6, TMC5, TMC7, TMC8, TMCC3, TMCO4, TMED2, TMED4, TMEFF2, TMEM102, TMEM106C, TMEM107, TMEM109,
TMEM11, TMEM114, TMEM119, TMEM121, TMEM123, TMEM126A, TMEM129, TMEM131L, TMEM132A, TMEM132E, TMEM134, TMEM138, TMEM141, TMEM147, TMEM14A, TMEM150A, TMEM151B, TMEM158, TMEM161B, TMEM163, TMEM167B, TMEM170A, TMEM179B, TMEM186, TMEM191C,
TMEM198, TMEM200A, TMEM200B, TMEM200C, TMEM201, TMEM208, TMEM215, TMEM220, TMEM229A, TMEM229B, TMEM230, TMEM232, TMEM234, TMEM242, TMEM243, TMEM247, TMEM250, TMEM26, TMEM260, TMEM263, TMEM268, TMEM270, TMEM278, TMEM37, TMEM38B,
TMEM44, TMEM47, TMEM51, TMEM53, TMEM59, TMEM59L, TMEM63B, TMEM65, TMEM67, TMEM74B, TMEM82, TMEM87B, TMEM88, TMEM92, TMEM94, TMEM95, TMOD1, TMOD2, TMOD4, TMPO, TMPPE, TMPRSS9, TMSB4X, TMTC2, TMTC4,
TMUB2, TMX2, TMX4, TNFAIP3, TNFRSF11A, TNFRSF11B, TNFRSF14, TNFRSF18, TNFRSF21, TNFSF12, TNFSF9, TNK2, TNNI2, TNNI3, TNPO1, TNR, TNRC6B, TNS1, TNS3, TOGARAM1, TOGARAM2, TOMM20L, TOMM22, TOMM40L, TOMM5,
TOMM6, TONSL, TOP1, TOP1MT, TOP3B, TOPBP1, TOR1AIP1, TOR1AIP2, TOR2A, TOX, TOX4, TP53, TP53BP2, TP53I11, TP53RK, TPBGL, TPCN2, TPD52L1, TPD52L2, TPGS1, TPGS2, TPH2, TPM1, TPM4, TPPP3,
TPR, TPRA1, TPRG1L, TPRKB, TPT1, TRA2B, TRABD, TRABD2B, TRAF4, TRAF5, TRAF6, TRAF7, TRAM1, TRAM2, TRAPPC11, TRAPPC14, TRAPPC2L, TRAPPC3, TRAPPC5, TRAPPC6A, TRAPPC6B, TREX1, TRHDE, TRIAP1, TRIB2,
TRIB3, TRIM14, TRIM2, TRIM26, TRIM33, TRIM46, TRIM50, TRIM63, TRIM65, TRIM67, TRIM69, TRIM71, TRIM8, TRIM9, TRIO, TRIP10, TRIP13, TRIP4, TRIP6, TRMO, TRMT10A, TRMT6, TRMU, TRO, TRPC3,
TRPC4, TRPC4AP, TRPC6, TRPM2, TRPM3, TRPM5, TRPS1, TRPV2, TRRAP, TSC22D2, TSC22D3, TSEN2, TSEN54, TSFM, TSGA10, TSHR, TSHZ3, TSLIG1, TSLIG3A, TSLIG3B, TSLIG3C, TSPAN1, TSPAN12, TSPAN13, TSPAN18,
TSPAN4, TSPAN6, TSPAN7, TSPAN9, TSPYL1, TSPYL2, TSPYL3, TSSK3, TSSK6, TSTD3P, TTC12, TTC14, TTC19, TTC21B, TTC32, TTC34, TTC39B, TTC39C, TTC5, TTC7B, TTC9, TTC9B, TTC9C, TTLL13, TTLL4,
TTLL6, TTPAL, TTYH1, TUBA1A, TUBA1C, TUBA4A, TUBB, TUBB2B, TUBB3, TUBB4A, TUBB6, TUBG1, TUBGCP3, TUBGCP6, TUFM, TUG1, TULP1, TULP3, TUT4, TVP23B, TWIST2, TWSG1, TXN2, TXNDC16, TXNDC17,
TXNDC9, TXNIP, TXNL1, TXNL4B, TXNRD2, TYK2, TYRO3, TYSND1, TYW2, TYW3, U2AF2, UACA, UBA2, UBA6, UBAC2, UBAP1, UBASH3B, UBB, UBC, UBE2C, UBE2D1, UBE2D2, UBE2E3, UBE2F, UBE2G2,
UBE2I, UBE2L6, UBE2O, UBE2Q1, UBE2QL1, UBE2R2, UBE2W, UBE3A, UBE3D, UBE4A, UBL4A, UBQLN4, UBR2, UBR3, UBR5, UBR7, UBTF, UBXN1, UCHL3, UCHL5, UCK2, UCKL1, UCP1, UFC1, UFSP2,
UGGT2, UIMC1, ULK3, UNC13D, UNC45A, UNC50, UNC5B, UNC5C, UNC5D, UNC79, UNC80, UNC93B1, UPF3A, UPK1A, UPK2, UQCC2, UQCC5, UQCRC1, UQCRC2, UQCRH, UQCRQ, URAD, UROD, USB1, USF1,
USF2, USH1G, USP13, USP2, USP20, USP22, USP27X, USP29, USP32, USP42, USP43, USP46, USP47, USP49, USP51, USP9X, UST, UTP15, UTP20, UTP25, UTP3, UTP6, UVSSA, UXT, VAMP4,
VAMP5, VASH2, VASN, VAT1, VAV2, VAV3, VAX2, VCAN, VCF1, VCL, VCP, VCPIP1, VEGFA, VEGFC, VEZT, VGLL3, VILL, VIM, VIPAS39, VIPR1, VKORC1, VLDLR, VMA22, VMO1, VPREB1,
VPS13C, VPS16, VPS18, VPS25, VPS26A, VPS29, VPS35L, VPS36, VPS37D, VPS45, VPS4A, VPS4B, VPS50, VPS53, VSIR, VSNL1, VSTM2B, VSTM2L, VSTM4, VSTM5, VSX2, VTA1, VTI1A, VTI1B, VWA2,
VWA5B2, VWA8, VWCE, WARS2, WASF1, WASHC3, WBP2, WDCP, WDFY2, WDR18, WDR25, WDR27, WDR33, WDR37, WDR38, WDR41, WDR45B, WDR46, WDR5, WDR70, WDR81, WDR89, WDSUB1, WFDC12, WFDC2,
WFDC9, WFIKKN1, WFIKKN2, WFS1, WHAMM, WIF1, WIPF2, WIPI1, WLS, WNK1, WNK4, WNT1, WNT10B, WNT11, WNT16, WNT4, WNT5A, WNT5B, WNT7A, WNT7B, WNT9A, WNT9B, WRAP53, WRNIP1, WSB2,
WSCD1, WWOX, WWTR1, XBP1, XIST, XKR4, XKR5, XKR6, XKR7, XPO1, XPO4, XRCC5, XRN2, XTBD1, XXYLT1, XYLB, YAE1, YARS2, YBEY, YBX2, YDJC, YIF1A, YIPF1, YIPF6, YJU2,
YJU2B, YOD1, YPEL5, YRDC, YTHDC2, YTHDF2, YWHAG, YWHAH, ZBED3, ZBP1, ZBTB1, ZBTB10, ZBTB11, ZBTB12, ZBTB14, ZBTB16, ZBTB25, ZBTB33, ZBTB34, ZBTB39, ZBTB41, ZBTB42, ZBTB45, ZBTB46, ZBTB7A,
ZBTB7B, ZC2HC1A, ZC2HC1C, ZC3H10, ZC3H12A, ZC3H12B, ZC3H12C, ZC3H13, ZC3H14, ZC3H15, ZC3H18, ZC3H3, ZC3H6, ZC3H7A, ZC3H7B, ZCCHC18, ZCCHC4, ZCCHC8, ZCCHC9, ZCWPW1, ZDHHC1, ZDHHC14, ZDHHC18, ZDHHC22, ZDHHC5,
ZDHHC6, ZEB1, ZEB2, ZFC3H1, ZFHX2, ZFHX3, ZFP2, ZFP28, ZFP36, ZFP41, ZFP64, ZFP90, ZFP91, ZFPM2, ZFR, ZFR2, ZFTA, ZFTRAF1, ZFX, ZFYVE26, ZFYVE28, ZGPAT, ZHX1, ZHX2, ZKSCAN2,
ZMIZ1, ZMYM1, ZMYM2, ZMYM3, ZMYM5, ZMYND10, ZMYND11, ZMYND12, ZMYND15, ZNF142, ZNF143, ZNF148, ZNF189, ZNF202, ZNF208, ZNF212, ZNF219, ZNF24, ZNF248, ZNF250, ZNF251, ZNF274, ZNF280B, ZNF282, ZNF296,
ZNF3, ZNF319, ZNF32, ZNF335, ZNF341, ZNF346, ZNF354A, ZNF384, ZNF385A, ZNF385B, ZNF394, ZNF398, ZNF407, ZNF416, ZNF423, ZNF436, ZNF444, ZNF449, ZNF462, ZNF471, ZNF48, ZNF488, ZNF503, ZNF516, ZNF526,
ZNF536, ZNF558, ZNF560, ZNF565, ZNF592, ZNF593, ZNF595, ZNF598, ZNF613, ZNF622, ZNF638, ZNF639, ZNF653, ZNF664, ZNF672, ZNF688, ZNF692, ZNF697, ZNF703, ZNF704, ZNF726, ZNF746, ZNF761, ZNF771, ZNF777,
ZNF786, ZNF804B, ZNF821, ZNF827, ZNF846, ZNG1A, ZNRF1, ZPBP, ZRSR2P1, ZSCAN21, ZSWIM6, ZSWIM7, ZSWIM8, ZWILCH, ZYX, ZZZ3
